PRIMARY DILATED CARDIOMYOPATHY
Homo sapiens, Enrichr library ClinVar 2025

Set type: genes associated with a disease
Resource: https://www.ncbi.nlm.nih.gov/clinvar/

Genes (86):
TAB2, DSG2, TAF1A, PPP1R13L, PLN, CACNB2, MYOM1, NKX2-5, NEBL, VCL, BAG3, FPGT-TNNI3K, CSRP3, ANKRD1, TXNRD2, TNNT2, LAMP2, SNTA1, PKP2, KCNJ5, JUP, FLNC, MYPN, TPM1, TAFAZZIN,
SCN5A, TCAP, SDHA, RBM20, AKAP9, SCN2B, MYH6, SOS1, PDLIM3, NEXN, DMD, CRYAB, EMD, SGCD, AFF4, KIF5B, GAA, LAMA4, RYR2, MYH7, KCND3, DSPP, DTNA, LAMA2, LZTR1,
DES, SCO2, TRPM4, MYL2, LDB3, DSC3, TBX5, PTPN11, PRDM16, COL6A3, LMNA, PRKAG2, HCN4, TJP1, TSFM, GPD1L, TMPO, CTNNA3, CALR3, MYBPC3, PLEC, ILK, FKRP, ABCC9, TBX20,
FHL2, SGCB, ACTN2, GSK3B, ZBTB17, JPH2, ACTC1, TTR, ANK2, TNNI3, TMEM43
